Lysosomal Acid Lipase Deficiency (Wolman Disease)
Homo sapiens, PathWhiz, Enrichment Map gene sets

Identifier: PW000099

Genes (21):
TM7SF2, PMVK, MSMO1, EBP, GGPS1, LSS, HSD17B7, FDFT1, DHCR24, LIPA, FDPS, SQLE, SC5D, CYP51A1, NSDHL, MVD, SOAT1, HMGCR, MVK, ACAT2, IDI1
